microRNA set: Tgfb1
Species: Mus musculus
Database: miEAA, TransmiR Transcription factors precursor

microRNAs (1):
mmu-mir-153
